Organism: Homo sapiens
Source: miEAA, miRTarBase mature

microRNAs (23):
hsa-miR-1207-3p, hsa-miR-1236-3p, hsa-miR-1289, hsa-miR-197-3p, hsa-miR-202-5p, hsa-miR-3135b, hsa-miR-3198, hsa-miR-337-3p, hsa-miR-362-5p, hsa-miR-3685, hsa-miR-3692-3p, hsa-miR-384, hsa-miR-4294, hsa-miR-4309, hsa-miR-4436b-5p, hsa-miR-4442, hsa-miR-4736, hsa-miR-500b-5p, hsa-miR-501-5p, hsa-miR-587, hsa-miR-6509-3p, hsa-miR-6515-3p, hsa-miR-6814-5p

microRNA set: GDF7
